adult-onset sterility
Caenorhabditis elegans, WormBase phenotype annotations

Animals exhibit sterility that manifests specifically during the adult life stage

Identifier: WBPhenotype:0002677
Parent terms: is a sterile

Genes whose perturbation gives this phenotype (1):
- hop-1 (Presenilin hop-1): (allele) WBPaper00053552
